Organism: Saccharomyces cerevisiae S288C
Source: Gene Ontology annotations
Aspect: biological process
Evidence codes: IDA direct assay; IMP mutant phenotype

Genes annotated directly (17):
- BUD2 (GTPase-activating protein BUD2): involved in, IMP PMID:15645503
- CAF20 (Caf20p): involved in, IMP PMID:17041186
- CAP2 (F-actin-capping protein subunit beta): involved in, IMP PMID:15645503
- DHH1 (DExD/H-box ATP-dependent RNA helicase DHH1): involved in, IMP PMID:17041186
- DLD3 (D-lactate dehydrogenase): involved in, IMP PMID:16999827
- FLO11 (Flo11p): involved in, IDA PMID:12072450
- GAL83 (Gal83p): involved in, IMP PMID:12556493
- GAS1 (1,3-beta-glucanosyltransferase GAS1): involved in, IMP PMID:15645503
- GRE2 (methylglyoxal reductase (NADPH-dependent) GRE2): involved in, IMP PMID:16999827
- PEA2 (Pea2p): involved in, IMP PMID:15645503
- SEC66 (Sec63 complex subunit SEC66): involved in, IMP PMID:15645503
- SEM1 (proteasome regulatory particle lid subunit SEM1): involved in, IMP PMID:9927667
- SIP2 (Sip2p): involved in, IMP PMID:12556493
- SNF1 (AMP-activated serine/threonine-protein kinase catalytic subunit SNF1): involved in, IMP PMID:12556493
- SNF4 (AMP-activated serine/threonine-protein kinase regulatory subunit SNF4): involved in, IMP PMID:12556493
- TPM1 (tropomyosin TPM1): involved in, IMP PMID:15645503
- YOR300W: involved in, IMP PMID:15645503

Complexes and other annotated entities (2):
- Snf1 protein kinase complex variant GAL83: involved in, IMP PMID:12556493
- Snf1 protein kinase complex variant SIP2: involved in, IMP PMID:12556493

Further genes annotated to more specific terms (74):
ARF3, BMH1, BMH2, BUD6, BUD8, CDC39, CDC42, DBR1, DFG10, DFG16, DFG5, DIA1, DIA2, DIA3, DNF3, DSE1, DSE2, ECM23, ELM1, EMP70, FIG2, FLO10, FUS3, GPA2, GPB1,
GPB2, GPG1, GPR1, HKR1, HMS1, HMS2, IME1, ITR1, KSS1, MDS3, MEP2, MGA1, MKC7, MSB2, NCS2, NPR3, OSH3, PAM1, PDA1, PLC1, POF1, PTP1, RGA1, RIM20, RIM21,
RXT2, SFG1, SHO1, SKS1, SOK2, SPA2, SPH1, SPT3, STE11, STE12, STE20, STE4, STE5, STE50, STE7, TEC1, TMN2, TMN3, TPK2, UBA4, UME6, URM1, WHI3, YPS1

GO term: filamentous growth
The process in which a multicellular organism, a unicellular organism or a group of unicellular organisms grow in a threadlike, filamentous shape.
Identifier: GO:0030447
Parent terms: is a growth
Child terms with annotated genes: signal transduction involved in filamentous growth (13); filamentous growth of a population of unicellular organisms (75)
